# TG(18:1(9Z)/22:4(7Z,10Z,13Z,16Z)/20:4(8Z,11Z,14Z,17Z))

Organism: Homo sapiens
Source: Harmonizome dataset HMDB Metabolites of Enzymes
Set type: metabolite
Association: protein-metabolite associations by manual literature curation
Measurement: association by literature curation

Genes (34):
PNLIPRP2, APOB, CPT2, LPL, CD36, LIPC, LIPA, APOA1, LIPE, APOA4, APOA5, CPT1B, PNLIP, LIPF, CEL, PNPLA4, MTTP, LIPG, CPT1A, APOC3, MOGAT2, MGLL, PNLIPRP1, DGAT2, MOGAT1,
PNPLA3, CES1, MOGAT3, P4HB, PLB1, DGAT1, SLC27A1, APOE, CETP

Link: http://www.hmdb.ca/metabolites/HMDB50136
